karpas707 (part 2 of 2)
Homo sapiens, Harmonizome dataset HPA Cell Line Gene Expression Profiles

cell line derived from haematopoietic_and_lymphoid_tissue (Human Protein Atlas)

Set type: cell line
Association: gene-cell line associations by differential expression of gene across cell lines
Measurement: gene expression by RNA-seq

Low expression, continued:
NCKAP1, EPAS1, NAE1, ITSN1, HSPA4, UQCC6, SUDS3, COLGALT1, IFT22, TBCD, CHD3, CHMP1A, USB1, NR2F6, CTNND1, FASTKD2, IMPACT, MRFAP1, ZNF398, RSPRY1, NID1, ACOT11, NTN4, PLEKHF1, MAMLD1,
KLF4, ULK2, AMIGO2, H2AJ, FUT4, FAM114A1, POGLUT2, OTX1, IRX5, GPR153, PGBD5, CTPS2, IDUA, DLX4, ZNF615, VAMP5, ARHGAP39, LMO2, RAB17, C1orf116, NICOL1, ROBO3, RHOBTB1, CLGN, DEPDC7,
ZNF577, PHKA1, MINAR1, RASD1, GTF2IRD1, KRT80, ZNF221, TRPC1, RIMKLB, ATP6V0A2, SLC67A2, ZNF664, PPP1R3D, EMG1, SFSWAP, BIVM, ETS2, AMFR, MEX3A, NOC4L, VAC14, ATG16L1, ERCC6, ZCCHC17, ABCA3,
NCKAP5L, AP1G1, KIAA1586, UNG, EBNA1BP2, CCT6A, ANKLE2, ANKS1A, GGACT, TDP2, MRPS6, RHOU, KCTD10, YBX3, ABR, PSMD1, POMP, TMEM131L, CCDC127, ZC3H18, NBL1, RUNDC1, KATNIP, PUSL1, SNX1,
DFFA, TUBB1, SNRNP48, ZC3H14, EIF4A1, PFDN2, AK4, DDX55, IPO5, ZNF385A, RAN, CNTF, UMPS, GMDS, NEK6, GADD45GIP1, DNAJB6, NOPCHAP1, EIF6, MEN1, C9orf163, MKS1, SMS, DDX47, FBXW9,
ZNF586, TRIAP1, EIF3I, PPM1F, KRR1, GNPNAT1, SSB, EFNB1, CDK2AP1, CMTR2, CLP1, UBE3B, ZBED8L, DEF8, CFAP298, ANGEL1, RCOR2, XXYLT1, ZNF778, RBAK, APBB2, TMEM11, ARHGAP44, METTL13, DTYMK,
EPS8, KIAA1549, RCAN3, KLHL23, GATAD2A, SATB2, TEX9, RRAS2, ACTR6, CYTH3, CFAP263, MTRF1, MTX1, ACOT7, SLIRP, DDX1, LYRM4, GCH1, IPO4, MMP15, POFUT1, UBE2N, ZFP30, DNAJC5, FUCA1,
PHAF1, POGLUT3, PFKP, ZNF32, RGS12, RITA1, PTPN14, BAZ2B, ESD, CAMKK1, FN3KRP, ZNF550, DHX32, NUTF2, IFT25, DDX28, VPS35, WDR70, RFC5, LASP1, SMYD2, COMMD10, WRNIP1, ZMYM4, MRS2,
KDELR3, ARL2BP, KLHL36, PAXX, SETD1B, CARS2, MTIF3, TGFBRAP1, FMNL2, PPME1, IFT88, FMO5, LRFN4, SLC36A4, CITED4, DAGLA, TSPAN15, RDM1, PEX11G, DLX2, PYGO1, TEAD2, SERPINA3, AFAP1L1, ZNF540,
ZNF57, C1QTNF12, CAVIN2, TMEM51, ZNF382, ZNF823, ZNF738, GALNT12, PLEKHH2, ZNF649, CTDSPL, MSRB3, ZNF485, ACRBP, RPP25, MPP3, ZFP82, NUDT12, SMO, ZNF354A, ETNK2, CNFN, ZNF790, INTU, TENT5B,
SLC46A3, SLC26A1, ARHGEF5, ALDH7A1, DNAAF4, SIX1, ZNF845, ZNF433, ZNF439, MIER2, HPRT1, TIPE3, ZNF26, NYNRIN, OPLAH, STPG1, TSPAN6, ZNF440, ZNF606, USP44, ZNF585A, TMOD1, ZNF71, DDX3Y, SGCB,
ZNF74, SWAP70, ZNF792, FSCN1, KBTBD7, TTC14, EPS8L1, HMGA1, ATXN2, LUZP1, CDK10, LCLAT1, NATD1, HMOX2, SEMA4F, EXO5, FASTKD3, IFT54, MEIS2, ZNF658, HES6, ATP11A, MAK, LIMK1, ZNF446,
SUPT20H, LRP4, UBE2F, CCT5, INTS14, POLR1A, TMEM14C, TSPAN13, TMEM170B, COG6, NUDC, RARS1, DAPK2, POLR1D, MRPL45, CDKN2C, TMTC3, AURKA, RPL31, EIF4H, TAF1C, KDM2B, PHETA1, SEMA3F, CCN1,
LAMB2, IST1, RLIG1, NOL7, USP30, PSMC1, SNRPF, ZC3H7B, ENO1, RAB4A, MTRFR, COPS7A, PGBD1, CMAS, ZNF808, HSPE1-MOB4, RPTOR, DPF1, ARMC9, MTCL2, SIN3B, FCSK, TRIP12, ZNF10, GCNT2,
MRPL19, ACOT2, NDC1, TADA2A, PSME3, VDAC1, ZNF607, MAML3, YWHAB, ARL1, PPP1R26, TNIK, MSRA, WDR73, TSKU, DCAF4L1, ATP6V1H, AKR7A3, DDX54, ZFP69, ZNF581, PGRMC1, KDM1A, SF3B3, ZNF543,
PLS1, MLF2, DNAAF9, TMEM177, SAV1, FNIP2, ADH5, DERA, ERCC3, SLC2A1, DNAJC11, KDM1B, EP400P1, CUL5, TFCP2, NUP37, ADARB1, MRPL51, NRDC, ZMYND19, RRP7A, NEURL4, MAPK7, TPMT, KLRG1,
RPGRIP1L, KSR1, SLC8B1, TBC1D32, DIS3, MRPS27, TCOF1, ATMIN, TMED2, USP5, SOX4, AMT, FTO, NSMF, B4GALT5, ACTN1, SPG7, KLHL42, TRAF3IP2, TMEM81, HNRNPM, BNIP3, MIEF2, NUDT15, ENAH,
CNOT1, FHL3, OLA1, NARS2, MRPS23, RFTN2, UBAC2, EFL1, DRC3, SYCP2, CCDC137, ARMCX5, PRDX6, OBI1, THAP11, PGM2, ABCD4, EDARADD, CDC16, TTC4, PC, PUS1, CD99, ZNF426, SLC7A6OS,
MSRB1, ZC3HC1, BBS10, HILPDA, HSPBP1, PALS1, NSMCE1, PPIL4, MRTFA, USP6NL, DIS3L2, MIGA2, AKIP1, PSMD9, LRRC34, TSNARE1, LRP6, ELP6, FARP2, METTL8, ARB2A, MED9, JPT2, SLC25A13, ZNF419,
UBASH3B, PTGR2, MTERF4, BBS5, GOLGA8H, MTARC2, BOC, SPATA17, HOXA5, CFAP69, PRPH, SH2D4A, SCML1, CNKSR3, EBF4, AURKC, CMTM8, KMO, MGAT5B, CCNO, CBR3, LMCD1, DZIP1, PBX4, CEP126,
ZNF345, ZNF518B, FSD1, SLC16A2, ACCS, ANKRD18B, CASP1, CNTNAP3, MYO7A, KIRREL3, ZNF284, TAS2R4, KBTBD11, NKX3-1, FOXD1, C1QL4, SEMA3E, SYCE1L, PNPLA4, KLB, ANO7, AIMP2, RIDA, TMEM120B, MRPS31,
VAT1, PSMD7, SLC43A2, EMILIN2, GMEB2, STAU1, RABEPK, TOMM40, SEPTIN10, SAMD4A, SLC5A3, MARCKSL1, ITPA, SLC16A10, DIO1, DHX38, SERAC1, TPT1, RSPH4A, AHCY, HYAL2, PHACTR2, CFDP1, ZKSCAN7, HNF1A,
GALNT11, MLXIP, KDM5B, PLCB3, ZNF2, PGLS, BPNT1, CHCHD6, SNORC, PTPN9, EXOC2, ZCCHC14, STAT5A, GCDH, HSPH1, ZNF8, CADM4, DPP3, MOB4, RNF144A, ATP6V0D1, CCT2, SLC11A2, RUSC1, COL18A1,
CCT4, DAGLB, GEMIN5, KBTBD6, SHMT1, CRISPLD2, USP24, SH3RF1, EIF5A, OSBP2, EI24, RIPK1, NOL11, PSMB5, LMO7, CTXN1, ZNF850, ADAT1, PACSIN3, ANKMY2, ALKBH5, ZFPM1, PLD1, CCDC51, NIF3L1,
ARHGAP35, PLAUR, MRPS26, GTF2F2, DNAAF5, GRAMD1A, ELP5, CBX8, EIF5AL1, UACA, PCID2, CCNE1, E2F5, GAPDH, ARHGEF11, SLC9A7, RASSF7, ZNF701, TANC2, GOLGA3, ZNF350, ABHD13, C11ORF48, ANAPC4, KIAA1671,
CDK3, RAI14, TLN2, TXNRD3, LSM14B, ACD, POC1B-GALNT4, GINS2, CHRNA3, TRMT61A, AASDHPPT, PPCS, USP54, TPRN, ROCK2, PRRT1, GUF1, PPP2R3A, ETV4, ADGRG6, WDR77, ARRDC4, ENO2, PKIG, STK25,
PRP4K, LLGL1, KRT18, RUVBL1, STX10, NMRAL1, TMEM223, DNAI4, IMPA2, TRAPPC2L, MRPL42, HEATR1, BRF1, ALDH3A2, FRRS1, SNX9, TOMM20, GNAI1, ILKAP, TMEM86A, CTBP2, UBL3, EGFL8, GPX3, PFAS,
CARD10, PIH1D2, DHX37, HIP1R, COX6A1, APEX1, PEX13, ZNF525, TMEM67, S100A10, NOP2, RAB13, PACSIN2, ZBTB9, SCAP, ZNF709, PITPNM3, TASOR2, TNRC6A, BRD7, ZNF544, TGFB1I1, OCIAD1, TMEM44, ZNF703,
IFT172, POMGNT2, CFD, KLHDC1, GPC4, SCN1B, B4GALNT4, MDGA1, CPVL, CDK20, HKDC1, ZSCAN18, LRRC49, ERFE, EIF5A2, TSPAN18, GXYLT2, NNMT, SELENBP1, PITX1, CD36, MARVELD3, ZNF568, LHX6, ZNF879,
ZNF878, LRRIQ1, ZNF611, OBSCN-AS1, PLPP2, ARPIN, ARHGEF16, ZNF880, RIPOR3, P4HA3, VEPH1, TMT1B, C5orf63, CCNJL, THAP10, ALOX12, OGDHL, ZNF491, RASL10B, ZNF287, ZNF582, RNF150, ZFP28, HOXC4, MSX1,
ZNF570, TLR3, CYP2S1, ZNF442, SHROOM2, USP43, ELOVL4, ZIC2, ZNF726, TNFRSF11A, SACK1G, IFTAP, ZNF420, ZNF44, DMXL2, FADD, COL1A1, CSE1L, TOMM34, COA7, CCT3, YBX1, ZNF844, COPS9, ARL6IP4,
SKP2, SPIRE1, CALR, TTC23, RTL8C, MPP2, GIGYF2, CHRNA10, CFAP36, CDRT15, AHDC1, ARRB1, USP22, CAPRIN1, MAGOHB, NMT2, TIGD5, DHX9, SDHAF3, OAZ2, NT5C, SLC7A6, PPM1G, PDF, MFSD2B,
PLCE1, OSBPL10, RHPN2, RPL6, MARVELD1, ZNF629, LAPTM4B, MRPL46, ORC6, RAB35, MYLK, SEPTIN9, SERINC2, PPP1CC, GOLM1, PRMT6, ST13, ZNF514, ARPC3, SGPP1, NARF, ZC3H13, AKR1C3, ARL4D, PPM1H,
RAG1, AKAP10, FLNB, ZNF133, TRUB2, CNOT4, RRP9, CSNK1D, PRAG1, C2CD2, NT5M, ASB13, ROGDI, CLNS1A, GIT2, WBP11, SEL1L3, ATP1B1, MAD2L1BP, SLC5A6, MEIS1, GAN, TIMM23, CCDC124, TPI1,
TAF1A, RFC1, TPM2, ZNF567, CTU2, PBDC1, ARHGEF10, WDR55, RNF144B, VPS33B, DQX1, OPHN1, LONP2, CES2, AHSA1, IRS2, KLHDC8B, TUBB4B, GID4, EEA1, PAGR1, ZDHHC17, ERCC6-PGBD3, ING5, ETF1,
FABP3, RAE1, MTA3, DISP1, ZNF226, PSMA2, SELENON, ERLIN1, DIMT1, STIP1, TCF7, ADAP1, FAM169A, LFNG, C16orf46, EVL, TBC1D14, LPIN2, ZNF30, C1orf159, NECTIN2, COX10, PRPSAP2, ZNF408, DRG2,
PRDX1, RPUSD1, CYB5B, MRGBP, SRC, GTF2H4, MRPL49, SCYL2, BAIAP2, CFAP20, GPSM1, FBXO22, BRAT1, DCTN5, GAPVD1, CRADD, DDX52, RAB40B, UBE2V1, ZNF497, XPO4, DOC2A, MT2A, GNG12, CEP131,
RTL8A, KLHDC10, GSS, VASH1, ZNF696, ZNF569, SMIM20, MAP4K2, TMTC4, ZNF114, SCUBE2, TEX15, THBD, IL18, ARHGAP42, CLMB, SLC47A1, KLHL41, PLBD1, NEK5, JHY, ZNF470, PDGFD, FOXO6, SERPINC1,
TMEM88, IRX3, TDRP, FGF5, TSHZ3, SLC44A3, LARP6, ZNF347, MCOLN3, PSCA, CXCL2, ZNF239, CNN1, TUBB8, ADTRP, CNTNAP3B, PDLIM3, ZDHHC1, ZNF665, PPARG, MEGF6, CARD16, PKDCC, SMPDL3A, RAB42,
TMEM92, CD40, HOXC9, S1PR3, ZNF572, HACD1, SLC9A2, PROX1, MYZAP, HOXC10, ELFN1, SLC45A3, BEX3, AGL, UBE2J2, SEPTIN2, MVB12B, PPP1R16A, KIF3B, TDRD7, PCBD1, EFTUD2, ADRM1, DLG5, AGPAT2,
SLC25A17, ELMO3, CLTA, GPATCH4, MTMR2, ZIK1, MXRA7, STIM2, CHST10, CCDC81, ANKRD42, DPH5, COX4I1, ZNF593, ADGRL1, TRMT61B, PIAS2, TSEN2, BPHL, FAM222A, STC2, THADA, DYNC1LI2, LRRC8D, FGD1,
PRKAB1, ZCCHC4, RABL6, PPP1R14B, TDG, PLAG1, NUP88, MATCAP2, ZNF385C, RPLP0, MRPL15, UCK1, IGSF3, PIK3CD, PARP4, WDR45B, FGF11, PDPR, IFT70B, DEPDC4, DAXX, RNASEH2A, NUDT21, ZNF625-ZNF20, AGRN,
CSTF3, MRTO4, CERS6, AEBP1, GPX4, SMAD9, ZNF707, MRPL1, UGDH, S100A4, METRN, ZNF599, FAM171A2, UBTD2, ILF2, FZD2, IPO11, SIX4, HDLBP, PON2, ZNF20, ZNF165, DENND5A, ATP5ME, BLTP2,
OGFOD3, SSBP1, MRPL20, PGAM5, FXR2, ERAL1, TTYH3, RUSC2, TFB1M, PTPN1, GTF2H5, ZNF286B, RYK, NACC2, TMEM220, PVR, WDR59, MOCS3, POLR3B, DNAJA1, TNPO2, COPS7B, UCHL3, FIZ1, RASL11A,
LHFPL6, TM6SF1, DAB2IP, SLC19A2, TBCE, BORCS7, MSANTD3, LMNB2, TRAFD1, VPS33A, COL4A2, AP4M1, KIF16B, ATR, TRAPPC12, PYGL, FKBP3, CTSH, SCLY, GNG4, ZSWIM7, IGF2BP3, B9D1, PAPLN, YWHAQ,
KCTD15, NME2, TOM1L1, PEX14, MIR1915HG, LRP12, CASP4, VSIG10, FGD6, GPS1, ZNF480, STRADB, HHAT, CXXC5, UTP14A, TIMP2, GPR107, ITGA5, CBFA2T2, PDCD6, ELL3, CST3, ATG4B, ZNF264, FAF1,
RILPL2, ZNF585B, COX6A1P2, BOP1, ST20-MTHFS, ABCC4, ARRDC2, CETN2, PLEKHA1, ZNF600, KIAA0825, ZNF708, ZNF254, HOXA13, ALPL, NPM2, PDE11A, ZNF605, CNRIP1, ERG, HOXA2, HOXA1, DNAAF11, RASL11B, CRISPLD1,
AADAT, PPP1R14C, WNT7B, PHETA2, ZNF788P, KCNS3, HGFAC, MCIDAS, KCNC3, POU3F2, MT1F, H2AC25, PARP15, TMSB15A, SHBG, RARRES1, VIPR1, ZNF891, MAFB, SDK1, B3GNT7, TMEM121, LONRF3, PCDH7, TNFSF12,
ZNF469, FOXA1, CPNE8, A4GALT, INHBB, SIX2, RNF152, P2RY2, SECTM1, GAS1, SLPI, ZNF682, RNF182, NGEF, RASD2, DOK7, CEACAM6, ZNF816, RPS4Y1, GAS2L3, TCF7L2, TRMT11, RTN4IP1, DHRS7B, TGDS,
AMIGO1, MUSTN1, CHD1L, RPAIN, SCN8A, USP39, DVL1, MACF1, P4HA1, ELAC2, PEX26, ALKBH8, TBC1D1, FGFR1, ZW10, USP40, C17orf100, MRPL14, C14orf93, TRIM44, FAM217B, PRPF31, PHLDB1, KCTD1, MYLK4,
PPFIA1, SLC25A29, ZDHHC21, RBFOX2, DDX56, RFWD3, SACS, TENT5A, GABARAPL2, SBNO1, SMKR1, MRPS24, ZNF836, NHSL3, UST, TP73, DNTTIP2, PJA1, ANKS3, MIX23, CBX1, PHB2, MCAT, FKBP1C, SLC22A15,
KNOP1, LZTS2, RALA, POLR1G, LRATD2, EPB41L4B, MRPS5, MTFMT, COG4, CTSL, ZNF487, RIPOR1, TMEM54, RTKN, FKBP1A, UBAP2L, CIAO2B, LPCAT2, ZNF354C, FAM20C, ZNF614, AMOTL2, CACHD1, MRPL57, CENPB,
RIOK1, CAMK1D, CDC42BPA, ANTXR1, ANKS6, ZNF444, ZNF320, SPRY4, IVD, MRPS22, YTHDF2, ZNF638, RAB31, ADPRHL1, ZNF552, PSMG4, GOLGA8T, KTI12, IGF2, MSH2, AACS, JMJD4, MMP17, LCAT, RRP15,
USP41P, EDC4, PITPNM2, CD9, CLDN23, EPB42, TTC27, ABCC3, LTA4H, SEPTIN8, POMGNT1, TMEM150A, RTKN2, D2HGDH, MICU2, C6orf47, CLN8, RPL21, DUSP12, IFT70A, MTERF3, NIBAN2, GJD3, DUSP3, YAP1,
ASIC1, INAVA, FES, TSR2, PANX2, NCBP1, RBPJ, VTA1, RNF157, FBXL18, SOWAHC, ZFHX3, GPR180, RFTN1, PLEKHG4, IL18BP, ABL2, ANKRD11, RBM26, DHX34, SLC25A15, ATAD3A, SDCBP2, PALM2AKAP2, CYBRD1,
PPP1R37, FOXC1, ZNF112, ENO4, HOXA7, HOXA6, GADD45G, FANK1, SNCG, KCNN1, CDHR5, GSTT2B, VWDE, ACE, WDR72, JPH1, KCNJ15, ZNF69, FAM182B, IGFN1, GSTT2, ATOH8, NOTUM, HAS2, CXCL3,
CACNA1H, FAM241B, SYCP2L, ATP6V1B1, CLDN6, SERTAD4, KCNG1, STYK1, FBXW12, PIWIL4, DISP3, PNPLA3, MRAP2, CYP39A1, RELN, KIF26A, KDM5D, SPPL3, PLIN3, TRIB2, GMPS, CEP41, MRPS9, PRICKLE4, MROH1,
CAMK2N1, MRPS28, PLEKHG3, TTLL12, HECTD4, USP6, ACP6, MANSC1, RPE, TRIP6, UPF3A, GOLGA8S, CMIP, TMEM234, TOP3A, KCTD3, PIK3R4, GRN, TPD52L1, BMPR1A, COPS8, GEMIN6, C19orf44, SMG8, TIMM23B,
KCTD6, FUNDC1, CBX2, ZNF618, CFAP184, BOD1, HAUS7, ELAPOR1, DHX35, QSER1, ZNF391, ALDOA, SYT7, ABTB2, TENT4B, MTG1, PFDN1, BCAT1, GLMP, ACACA, CHST3, NBPF11, CCDC59, MRM1, JRKL,
NFAT5, NOB1, FDXR, CD276, TUBB6, CLIP2, MYSM1, NCOR1, GOLGA8K, PIGH, KATNAL2, ZMAT3, ATPAF2, NOC2L, MRPL12, TIMM17A, WRAP53, LIAT1, DOCK7, URGCP, ULBP3, SUGT1, NUP155, GRPEL1, TIMMDC1,
PGGT1B, RAB7A, TNFRSF12A, FAT1, NPAS2, POLR1C, EXOC7, TRMT10B, RAB26, ZNF530, LTBR, TRIM2, ZNF668, GNAQ, FBXO21, EED, MRPL27, TCAF1, MAFK, EIF2AK4, DNAJC17, CREB3L1, SNRNP70, GINS4, EHMT2,
TRMT10C, CPSF3, RASAL2, AIFM3, BTBD6, SSH1, ZNF384, H1-0, QNG1, DTNBP1, C2CD5, NME1, ADD2, TVP23B, GAB2, OSBPL5, EGFL7, LRRC75B, MYH3, TOR1A, CRLF1, ZNRF1, LZIC, WDR46, SNX19,
SMARCAD1, TELO2, PTPN12, MTSS2, MAP4K4, BCCIP, SPTBN2, SOCS7, TMEM256-PLSCR3, LRRC45, BLOC1S5-TXNDC5, LTBP1, SLC25A6, SLC6A6, LIG4, BCL7C, PEAR1, GTF2I, UQCC1, TRUB1, GINS3, RAB1A, ARHGAP12, GMNN, ZNF813,
PODXL2, RNPEP, CDC42EP4, CYB5R5, SLC45A4, HOXA11, H2BC26, ZNF418, POU4F1, LYPD5, KCNV2, DRD4, CYS1, INHA, ZNF625, SALL4, SYPL2, AKR1B10, PHOSPHO1, FAM78B, LRTM3, TMEM156, CYGB, ZNF486, HOXB6,
ZNF563, DNAH2, RBPMS2, CYP26A1, LRRC66, SFTPB, ESPN, FBLN7, PLIN5, ACTG2, ADAMTS2, ZNF501, HLX, CLDN3, FAM124A, HOXC8, ZIC5, SH3TC2, PRR15, TACR1, GPR85, GYG2, GATA6, ZNF441, PROC,
DUSP9, EFNB3, TNFRSF11B, ERVW-1, CACNG4, TSPYL5, DENND2A, CCDC40, CPZ, GNPTAB, PTGFRN, CYB561D1, C17orf107, PFKFB2, CBARP, CSNK1G1, RDH13
